gephyrin clustering involved in postsynaptic density assembly
Canis lupus familiaris, Gene Ontology annotations

The clustering process in which gephyrin molecules are localized to distinct domains in the postsynaptic density as part of postsynaptic density assembly. Gephyrin is a component of the postsynaptic protein network of inhibitory synapses.

Identifier: GO:0097116
Parent terms: is a protein localization to synapse; part of postsynaptic density assembly
Aspect: biological process
Evidence codes: IBA biological aspect of ancestor; IEA electronic annotation

Genes annotated directly (4):
- ZDHHC12 (zinc finger DHHC-type palmitoyltransferase 12): involved in, IEA
- NRXN2 (neurexin 2): involved in, IBA
- NRXN3 (neurexin 3): involved in, IBA
- NLGN2 (neuroligin 2): involved in, IEA
